Organism: Homo sapiens
Source: Harmonizome dataset PFOCR Pathway Figure Associations 2023
Set type: pathway

Genes (8):
SRC MET NF1 EGFR PTEN MDM2 TP63 CDKN2B

Set: PMC3107100__F1
Genetic alterations in glioblastoma signal transduction pathways (adapted from Parsons et al) (Pathway Figure Optical Character Recognition, )
Study: PMC3107100
Link: https://pfocr.wikipathways.org/figures/PMC3107100__F1.html
